Gene set: 16740756-Table2
Species: Homo sapiens
Database: Harmonizome dataset GeneSigDB Published Gene Signatures
Study: PMID:16740756
Link: http://genesigdb.org/genesigdb/signaturedetail.jsp?signatureId=16740756-Table2
Set type: PubMedID
Association: gene-PubMedID associations by PubMedID of publication reporting gene signature
Measurement: association by data aggregation

Genes (19):
- FMO2 (flavin containing dimethylaniline monoxygenase 2)
- GBP2 (guanylate binding protein 2)
- DIO2 (iodothyronine deiodinase 2)
- FCGBP (Fc gamma binding protein)
- PDK2 (pyruvate dehydrogenase kinase 2)
- LYL1 (LYL1 basic helix-loop-helix family member)
- MTHFD2 (methylenetetrahydrofolate dehydrogenase (NADP+ dependent) 2, methenyltetrahydrofolate cyclohydrolase)
- L1CAM (L1 cell adhesion molecule)
- GPR6 (G protein-coupled receptor 6)
- PLOD2 (procollagen-lysine,2-oxoglutarate 5-dioxygenase 2)
- PCLAF (PCNA clamp associated factor)
- CRYM (crystallin mu)
- CCNB1 (cyclin B1)
- PTPN13 (protein tyrosine phosphatase non-receptor type 13)
- RAB27B (RAB27B, member RAS oncogene family)
- COL1A1 (collagen type I alpha 1 chain)
- IDUA (alpha-L-iduronidase)
- LGALS4 (galectin 4)
- PRKCE (protein kinase C epsilon)
